Organism: Mus musculus
Source: miEAA, miRBase Seed family mature

microRNAs (1):
mmu-miR-7224-5p

microRNA set: GGUAGGC
